Organism: Homo sapiens
Source: KEA3, GTEx.coexp library
Content: genes co-expressed with the kinase across GTEx samples

Co-expressed genes (300):
HPS4 ZNF609 STRC BDP1 SF1 GABRA6 CELF1 TENM1 SRRM1 MAPK8 SEC31B KMT2E ZNF506 KMT2A ZNF525 CCDC66 PURB RICTOR ZNF250 KAT7 FAM13A-AS1 KMT2C ZNF876P AFTPH PAXIP1
PAN3 VPS53 PDS5B ACD C9orf72 ARHGEF7 XKR7 MIR9-3HG ARID4A KDM3A NSD3 PMS2P3 LUC7L3 AHCTF1 FBXO11 TXNDC16 UNC80 UBN2 AGO3 SEPTIN7P2 ENO2 MED13L FAM76B GRIPAP1 LENG8
XAB2 PRKCZ-AS1 EPB41 ARID2 SCN2A ZNF653 SPEN CEP295 CAPRIN2 LINC02210 UHRF2 STRCP1 SFI1 MAPKBP1 CEP57 DIRAS2 SETD5 POLB RNF38 WDR48 LRRC37B ZMYM2 IKZF5 LIN7A NDUFA6-DT
SLF1 RLF LYST RSBN1L ZNF461 ATF2 AKAP8L RASGRP1 CDC7 TSPYL2 RBM25 BRD10 PAPOLG SENP5 NIPBL KIAA1328 FAM153CP WSCD2 ATG2B FAM193A RBM33 GMEB2 ZFP30 PCDHA11 WDR33
UIMC1 HECTD4 ZNF418 OTUD3 BICRAL CTDSPL2 RBBP6 MECP2 SLC36A4 MYT1L-AS1 BRD1 HINFP CCSAP ZNF493 PHIP CROCCP3 CAMK4 CNOT6 KCNA1 MADD TRMT9B SMG7 CDH18 FZR1 ZNF333
FAM135B CEP72 PCDHA5 MBTD1 DDX51 SLX4 ZNF446 GPRASP1 AFF2 TRIM33 ZNF821 PCDHA2 TRIM52 RFX3 SLC24A5 IQCC CENPT CLK4 CNOT3 GAPVD1 KCND2 ZNF382 USP49 ZNF335 KDM4C
MTF2 CNOT2 SNAPC4 ARID4B NPAT SF3B2 DMTF1 CRY1 TCERG1 SUGP2 TDRD6 BRWD1 SRSF11 RSBN1 NOP14-AS1 PAXBP1 BPTF VAMP4 EDC4 TFAP2E ZNF709 ANKRD36 LINC01772 PCLO SPTAN1
HYCC2 MAPK8IP3 DOP1A CPSF6 RNMT OGA CRAMP1 KANSL1 PAFAH1B1 ZNF451 L3MBTL1 PLCG1 H2BC20P ZNF549 ZNF567 HIPK1 ZNF136 PHTF1 JARID2 PIK3C3 ATXN7 CLVS2 LRCH1 SPATS2 ZNF529
BAZ2A JMJD1C TNRC6B PCDHA9 CCNI MORN1 TSSK3 NISCH ZNF439 KRABD5 RSRC2 PNISR CATSPER2 NUP58 ATXN2L WAC TEKTIP1 CTC1 POGZ CACNB4 C2CD5 PHC1 MC1R YTHDC1 CEP95
HNRNPA3 S100PBP MSL1 SYT4 USP42 EMSY PARP6 CCDC57 BRD2 RAPGEF6 ADAM22 FBXO33 ATXN7L1 LMBR1L BOD1L1 PLEKHD1 NPTX1 CREBBP CRTAM RASA2 LETM2 YY1AP1 NFRKB IPCEF1 CDKL2
C2CD3 BBIP1 CHD2 ZBTB35 POU2F1 KAT6A UBXN7 CIC CDYL2 CPLANE1 GATAD2B HYPK OPRM1 SYNE1 EP400 KCNAB3 SRGAP2B SLC35F4 DGKE DONSON ZNF34 CELSR3 ZNF793 MYO9A RHOXF1
DDX27 SYT2 CCNT2 GOLGA8A KPNA5 BRWD3 PCNX2 CREBRF ZNF596 PTPN4 SLC26A5 SETD2 TSC1 CARMIL3 ZNF483 ZNF767P TIAM1 RNF139-DT GLCCI1 TRIM17 C20orf204 ZNF236 PMS2CL ZNF445 STXBP5L

Kinase: BRAF (B-Raf proto-oncogene, serine/threonine kinase)
